telangiectasis
Rattus norvegicus, Alliance of Genome Resources disease annotations

Permanent dilation of preexisting blood vessels (CAPILLARIES; ARTERIOLES; VENULES) creating small focal red lesions, most commonly in the skin or mucous membranes. It is characterized by the prominence of skin blood vessels, such as vascular spiders.

Identifier: DOID:1272
Synonyms: spider vein; spider veins; Telangiectases; telangiectasia; telangiectasias
Parent terms: is a peripheral vascular disease
Child terms with annotated genes: CREST syndrome (2); hypotrichosis-lymphedema-telangiectasia syndrome (1); hereditary hemorrhagic telangiectasia (7); ataxia telangiectasia (24); retinal telangiectasia (3)
Evidence codes: IEA electronic annotation

Associated genes (4):
- Fermt1 (FERM domain containing kindlin 1): implicated via orthology, IEA based on FERMT1 (Hsa)
- Nos3 (nitric oxide synthase 3): implicated via orthology, IEA based on NOS3 (Hsa)
- Pik3ca (phosphatidylinositol-4,5-bisphosphate 3-kinase, catalytic subunit alpha): implicated via orthology, IEA based on PIK3CA (Hsa)
- Stn1 (STN1 subunit of CST complex): implicated via orthology, IEA based on stn1 (Dre)

Further genes annotated to more specific terms (37):
Hspa1a Acvrl1 Pik3r5 Pnkp Hspa8-ps23 Bik Mre11 Bax Bmp10 Hspa2 Hspa1l Bax-ps2 Pcna Atm Hsc70-ps1 Ifng Fbn1 Sox18 Il2 Tp73 Hdac4 Kdr Hspa1b Hspa8 Atr
Gdf2 Crb1 Tp63 Tnf Tgfb1 Eng Smad4 Bak1 Vegfa Cenpc Tp53 Il6
